Organism: Rattus norvegicus
Source: Gene Ontology annotations
Aspect: biological process
Evidence codes: IBA biological aspect of ancestor; IEA electronic annotation; ISO sequence orthology

Genes annotated directly (5):
- Atp13a2 (ATPase cation transporting 13A2): involved in, IBA; IEA; ISO
- Atp13a4 (ATPase 13A4): involved in, IBA; IEA; ISO
- Atp13a5 (ATPase 13A5): involved in, IBA
- Slc18b1 (solute carrier family 18 member B1): involved in, IEA
- Slc45a4 (solute carrier family 45, member 4): involved in, IEA

Further genes annotated to more specific terms (5):
- Pou2f2 (POU class 2 homeobox 2)
- Slc22a1 (solute carrier family 22 member 1)
- Slc22a16 (solute carrier family 22 member 16)
- Slc22a2 (solute carrier family 22 member 2)
- Slc22a3 (solute carrier family 22 member 3)

GO term: polyamine transmembrane transport
The process in which a polyamine macromolecule is transported across a membrane.
Identifier: GO:1902047
Parent terms: is a polyamine transport; is a transmembrane transport
Child terms with annotated genes: spermine transmembrane transport (2); spermidine transmembrane transport (6)
